# SM3L.ap

Organism: Caenorhabditis elegans
Source: Alliance of Genome Resources curated wild-type expression

post-embryonic cell of pedigree SM3L.ap

Genes expressed here (1):
- dig-1 (Mesocentin): (Nematoda Life Stage, in situ reporter) PMID:16887823

Identifier: WBbt:0007340
Parent terms: is a post-embryonic cell
